Gene list: GOBP_REGULATION_OF_LYMPHOCYTE_CHEMOTAXIS
Species: Mus musculus
Database: MSigDB 2026.2.Mm, GO biological process
Description: regulation of lymphocyte chemotaxis
Exact source: GO:1901623

Members (26):
- Adam10 (a disintegrin and metallopeptidase domain 10)
- Adam17 (a disintegrin and metallopeptidase domain 17)
- Ccl2 (C-C motif chemokine ligand 2)
- Ccl21a (C-C motif chemokine ligand 21 (serine))
- Ccl27a (C-C motif chemokine ligand 27A)
- Ccl3 (C-C motif chemokine ligand 3)
- Ccl5 (C-C motif chemokine ligand 5)
- Ccl7 (C-C motif chemokine ligand 7)
- Ccr2 (C-C motif chemokine receptor 2)
- Ccr7 (C-C motif chemokine receptor 7)
- Cxcl10 (C-X-C motif chemokine ligand 10)
- Cxcl13 (C-X-C motif chemokine ligand 13)
- Cxcl14 (C-X-C motif chemokine ligand 14)
- Il4 (interleukin 4)
- Klrk1 (killer cell lectin-like receptor subfamily K, member 1)
- Nedd9 (neural precursor cell expressed, developmentally down-regulated gene 9)
- Oxsr1 (oxidative-stress responsive 1)
- Padi2 (peptidyl arginine deiminase, type II)
- Ptk2b (PTK2 protein tyrosine kinase 2 beta)
- Slc8b1 (solute carrier family 8 (sodium/lithium/calcium exchanger), member B1)
- Stk39 (serine/threonine kinase 39)
- Tmem102 (transmembrane protein 102)
- Tnfsf14 (tumor necrosis factor (ligand) superfamily, member 14)
- Wnk1 (WNK lysine deficient protein kinase 1)
- Wnt5a (WNT family member 5A)
- Xcl1 (chemokine (C motif) ligand 1)
